Organism: Homo sapiens
Source: GenCC gene-disease validity submissions

Genes (3):
- BCKDHA (branched chain keto acid dehydrogenase E1 subunit alpha): definitive (autosomal recessive, Ambry Genetics); strong (autosomal recessive, Labcorp Genetics (formerly Invitae)) PMID:248600 PMID:16786533; definitive (autosomal recessive, Natera)
- BCKDHB (branched chain keto acid dehydrogenase E1 subunit beta): strong (autosomal recessive, Labcorp Genetics (formerly Invitae)) PMID:16786533 PMID:22593002; definitive (autosomal recessive, Natera)
- DBT (dihydrolipoamide branched chain transacylase E2): definitive (autosomal recessive, ClinGen) PMID:1990841 PMID:9621512; strong (autosomal recessive, Labcorp Genetics (formerly Invitae)) PMID:248600 PMID:16579849

Disease: maple syrup urine disease
Identifier: MONDO:0009563
